Organism: Homo sapiens
Source: DisGeNET, all sources
Class: Disease or Syndrome

Score 0.3 or more (1):
CPT2

Score below 0.1, mostly text-mined (10):
- CHPT1 (choline phosphotransferase 1)
- DHDDS (dehydrodolichyl diphosphate synthase subunit)
- SLC25A20 (solute carrier family 25 member 20)
- CS (citrate synthase)
- ETFDH (electron transfer flavoprotein dehydrogenase)
- EHHADH (enoyl-CoA hydratase and 3-hydroxyacyl CoA dehydrogenase)
- GBE1 (1,4-alpha-glucan branching enzyme 1)
- HADHA (hydroxyacyl-CoA dehydrogenase trifunctional multienzyme complex subunit alpha)
- MB (myoglobin)
- FGF21 (fibroblast growth factor 21)

Disease: Carnitine palmitoyl transferase 2 deficiency
UMLS: C0342790
